GO term: positive regulation of muscle atrophy
Species: Homo sapiens
Database: Gene Ontology annotations
Description: Any process that activates or increases the frequency, rate or extent of muscle atrophy.
Identifier: GO:0014737
Parent terms: is a regulation of muscle atrophy; is a positive regulation of muscle adaptation
Regulates: positively regulates muscle atrophy
Aspect: biological process
Evidence codes: IEA electronic annotation; ISS sequence or structural similarity

Genes annotated directly (2):
- FOXO3 (forkhead box O3): involved in, ISS; IEA
- MYOG (myogenin): involved in, ISS; IEA
